Organism: Homo sapiens
Source: KEA3, PIPs library
Content: binding partners predicted by PIPs

Interacting proteins (99):
- ABL2 (ABL proto-oncogene 2, non-receptor tyrosine kinase)
- BLNK (B cell linker)
- BMX (BMX non-receptor tyrosine kinase)
- BTK (Bruton tyrosine kinase)
- CBL (Cbl proto-oncogene)
- CBLB (Cbl proto-oncogene B)
- CD7 (CD7 molecule)
- CREBBP (CREB binding lysine acetyltransferase)
- CRKL (CRK like proto-oncogene, adaptor protein)
- CSF2RB (colony stimulating factor 2 receptor subunit beta)
- CSK (C-terminal Src kinase)
- CTTN (cortactin)
- CXCR4 (C-X-C motif chemokine receptor 4)
- EGFR (epidermal growth factor receptor)
- EPOR (erythropoietin receptor)
- FGR (FGR proto-oncogene, Src family tyrosine kinase)
- FLT1 (fms related receptor tyrosine kinase 1)
- FYN (FYN proto-oncogene, Src family tyrosine kinase)
- GHR (growth hormone receptor)
- GRAP2 (GRB2 related adaptor protein 2)
- GRB2 (growth factor receptor bound protein 2)
- HCK (HCK proto-oncogene, Src family tyrosine kinase)
- HGS (hepatocyte growth factor-regulated tyrosine kinase substrate)
- HLA-B (major histocompatibility complex, class I, B)
- HLA-C (major histocompatibility complex, class I, C)
- HLA-G (major histocompatibility complex, class I, G)
- IFNAR1 (interferon alpha and beta receptor subunit 1)
- IFNAR2 (interferon alpha and beta receptor subunit 2)
- IL2RB (interleukin 2 receptor subunit beta)
- IL4R (interleukin 4 receptor)
- IL6ST (interleukin 6 cytokine family signal transducer)
- INSL3 (insulin like 3)
- INSR (insulin receptor)
- IQGAP1 (IQ motif containing GTPase activating protein 1)
- IRS1 (insulin receptor substrate 1)
- IRS2 (insulin receptor substrate 2)
- ITK (IL2 inducible T cell kinase)
- JAK2 (Janus kinase 2)
- KHDRBS1 (KH RNA binding domain containing, signal transduction associated 1)
- KIT (KIT proto-oncogene, receptor tyrosine kinase)
- KLK3 (kallikrein related peptidase 3)
- LCK (LCK proto-oncogene, Src family tyrosine kinase)
- LCP2 (lymphocyte cytosolic protein 2)
- LYN (LYN proto-oncogene, Src family tyrosine kinase)
- MAP2K1 (mitogen-activated protein kinase kinase 1)
- MAP2K2 (mitogen-activated protein kinase kinase 2)
- MAPK1 (mitogen-activated protein kinase 1)
- MAPK3 (mitogen-activated protein kinase 3)
- MATK (megakaryocyte-associated tyrosine kinase)
- MCM3 (minichromosome maintenance complex component 3)
- NCK1 (NCK adaptor protein 1)
- NCK2 (NCK adaptor protein 2)
- NMI (N-myc and STAT interactor)
- NRAS (NRAS proto-oncogene, GTPase)
- PARD6A (par-6 family cell polarity regulator alpha)
- PDGFRA (platelet derived growth factor receptor alpha)
- PDGFRB (platelet derived growth factor receptor beta)
- PIK3R2 (phosphoinositide-3-kinase regulatory subunit 2)
- PLCG1 (phospholipase C gamma 1)
- PRKD1 (protein kinase D1)
- PTK2B (protein tyrosine kinase 2 beta)
- PTPN1 (protein tyrosine phosphatase non-receptor type 1)
- PTPN11 (protein tyrosine phosphatase non-receptor type 11)
- PTPN12 (protein tyrosine phosphatase non-receptor type 12)
- PTPN2 (protein tyrosine phosphatase non-receptor type 2)
- PTPN6 (protein tyrosine phosphatase non-receptor type 6)
- PTPRC (protein tyrosine phosphatase receptor type C)
- RASA1 (RAS p21 protein activator 1)
- RIN3 (Ras and Rab interactor 3)
- RPS6KA5 (ribosomal protein S6 kinase A5)
- SH2B3 (SH2B adaptor protein 3)
- SH2D2A (SH2 domain containing 2A)
- SH3BP2 (SH3 domain binding protein 2)
- SHC3 (SHC adaptor protein 3)
- SLA (Src like adaptor)
- SLA2 (Src like adaptor 2)
- SOCS3 (suppressor of cytokine signaling 3)
- SOS1 (SOS Ras/Rac guanine nucleotide exchange factor 1)
- SRC (SRC proto-oncogene, non-receptor tyrosine kinase)
- STAT1 (signal transducer and activator of transcription 1)
- STAT2 (signal transducer and activator of transcription 2)
- STAT3 (signal transducer and activator of transcription 3)
- STAT4 (signal transducer and activator of transcription 4)
- STAT5A (signal transducer and activator of transcription 5A)
- STAT5B (signal transducer and activator of transcription 5B)
- STAT6 (signal transducer and activator of transcription 6)
- STK10 (serine/threonine kinase 10)
- STK38 (serine/threonine kinase 38)
- SYK (spleen associated tyrosine kinase)
- TEC (tec protein tyrosine kinase)
- TESK1 (testis associated actin remodelling kinase 1)
- TXK (TXK tyrosine kinase)
- TYK2 (tyrosine kinase 2)
- VAV1 (vav guanine nucleotide exchange factor 1)
- WAS (WASP actin nucleation promoting factor)
- WASL (WASP like actin nucleation promoting factor)
- WIPF1 (WAS/WASL interacting protein family member 1)
- YWHAB (tyrosine 3-monooxygenase/tryptophan 5-monooxygenase activation protein beta)
- ZAP70 (zeta chain of T cell receptor associated protein kinase 70)

Kinase: JAK1 (Janus kinase 1)
